# PMC7966680-mmc2.xlsx-T09 Markers - CD4mem-down

Organism: Homo sapiens
Source: Enrichr library Rummagene signatures
Set type: gene sets mined from supplementary tables of open-access papers
Resource: https://rummagene.com/

Labelled down (1865):
RASA3, CCDC92, SCML4, BACH1, AACS, CIITA, ZNF429, NCK2, PAN3, HYLS1, CCL18, EBP, TAF8, SNRPN, LLGL2, TBC1D24, POGZ, FBXL20, CCDC152, PEX26, GAN, CD40LG, FAM120C, TSPYL1, TTLL5,
ABI2, PDE6B, ANO9, RBBP5, GALT, HIP1R, SRGAP1, STAT5B, ZNF830, OSGEPL1, KDM3A, MID1IP1, ASXL1, SWI5, MMD, PURA, METTL2A, NEIL2, CD14, JMY, LMF1, GDPD5, NFATC3, FBXL4, GLMN,
TMEM120B, GCNT4, NOL8, CPLANE1, BRD7, HEATR6, EPHA4, CD82, TNFRSF10A, CAD, SHFL, COQ7, ZSCAN25, SAMSN1, CALCOCO1, RBM26, NF2, IGLL1, NEK1, CSNK2A2, RCL1, ZNF558, BCL6, KANTR, GIPC1,
ANAPC1, ING2, TNFSF10, CEP250, IKZF1, THOC1, SIRPG, SCPEP1, PIGL, SLC51A, IFI27, SLAMF6, STYX, RHOF, TSPAN2, REV3L, LDAH, YPEL1, TTC14, FOXK1, ZBTB14, NUDCD3, CTSW, POC1B, SBNO1,
EIF1AD, RAD51B, MPRIP, TULP4, MECP2, KLHDC2, APBB1, TARBP1, RAB27B, PIP4K2C, MX1, RAB39B, TTC19, TC2N, HPS4, EPN2, JAKMIP1, FANCI, RAD54L2, ADAM19, FAM110A, SLC40A1, ARL13B, TNFRSF1B, SFI1,
ZRANB2, RFXAP, CCR4, PCED1B, CTCF, MCEMP1, CSGALNACT1, L3MBTL3, PPP1R10, NCF2, CBX4, MTURN, MTPAP, BCL9L, UBE2J1, TRAF5, CYFIP2, CTPS1, TMEM68, IFIT3, MARCKS, H4C2, SINHCAF, PCNT, SOCS3,
CCDC82, ITGAV, LRATD2, ANKRD23, BAHD1, ZNF726, LPCAT4, PRC1, H2AC25, POLG2, CASTOR1, TMCO6, SYT11, STAM, MYO1C, FCHSD1, SLA2, ARHGAP12, ITGAE, TRIM52, EHD1, RAB33B, BEX3, SRFBP1, NEU1,
NUFIP1, DTHD1, KNTC1, RBM6, FCRL3, TFPT, GOLGA3, ICA1L, ACOT2, CDK5RAP2, INTS13, SYAP1, JRK, DNAL1, GIMAP7, TBC1D10C, ABLIM1, SLC20A2, ANGPT2, PNISR, CCDC91, IFITM2, CCSER2, TECPR1, CTSV,
IRF3, TENM1, AGO2, HECA, ZNF639, ZNF490, CSTA, PARP14, ABHD17A, WHAMM, PGGHG, PDE4B, ZNF420, GPR82, WDR53, ADCY9, METTL14, ATG2A, TNPO2, IGLL5, GOLIM4, USP20, ADAMTS10, ARGLU1, SERF1B,
PLGRKT, TMEM106C, ALYREF, LGALS3BP, CCP110, CDKN1C, CD247, FBF1, CACNA1A, MCM4, PPIE, NKAP, LMBRD2, CCDC50, HSPH1, H4C1, EPB41, STN1, PTPRJ, PRR7, SC5D, PRDM2, SLC35E3, HOMER1, DHX36,
SPHK2, GDPGP1, ANKRD37, TSLIG3A, CRIP1, CRTAM, BRAF, DNASE1, NR2C1, MDM4, LDLR, CEP85L, DLG1, ZNF561, SUMF2, CNOT7, MOSPD1, ZNF266, SERPINI1, PMS1, SHPRH, ANK3, LY6G5C, JCHAIN, CC2D1B,
OSBPL10, RFTN1, DIP2A, THRA, LTBP4, FAN1, GNB5, DMTF1, PTTG2, ZNF335, UXS1, S100A8, SMURF2, TMEM260, TRAT1, ADAM10, ZNF250, TOPORS, BIRC3, BUB3, TRMT11, ZNF91, CCDC174, NVL, SLC2A3,
CRY1, PECAM1, JADE2, FBXW4, TNFRSF10B, WDR74, ING5, KLHDC4, IBA57, SSX2IP, SETD5, UCP2, DYNC2I1, PITPNC1, B4GALT4, TRMT10C, TUBGCP5, FHL1, HSD17B7, ZNF827, LEAP2, CNOT9, SNURF, SDF2L1, RPTOR,
HSF2, COX11, ZC3H14, IFI27L2, AHI1, AFF3, PAPOLG, KRR1, EEA1, CRACR2A, RIGI, HLA-DMB, TAF9B, CD2AP, CLK4, TM7SF2, RIPOR2, S100A4, PLEKHA3, SCAPER, TAF1D, MIGA1, ADARB1, CLOCK, AGK,
RRP15, SZT2, ERCC6L2, CCDC85C, ZNF444, TNRC6C, PPP2R5E, DDX6, CENATAC, TNFRSF4, GBP1, BTG3, ADAT2, ERO1B, BPGM, ZNHIT6, ZKSCAN1, CRAMP1, TRADD, B3GALNT2, ZNF716, NIFK, NKG7, TSPYL2, RAD1,
RASA2, KLHL27, SLC15A4, H4C12, CNOT6L, METTL3, TMX4, LSR, RBM12B, HIVEP3, CD320, DFFA, SEC24C, TMEM245, EID2B, STRIP1, ZNF260, ITGA5, ID3, MARCHF9, MBTD1, ZNF451, BRWD1, MCM6, MFAP1,
UBE3D, ATOSA, PADI4, CNST, TSC22D1, LTO1, RBM34, HLA-DQB2, REEP3, ACAT1, TRDMT1, GNL1, PTPRA, SWAP70, FKRP, PSD4, ZNF707, PDE7A, TSLIG3B, SLFN12L, ZNF831, LUZP1, IFI44, TRMU, MSH2,
CMTR2, SPEF2, CD8B2, ASB7, ZC3H8, BRMS1L, HARS2, ANXA6, IL13RA1, HLA-DRB3, RANBP2, CEP68, GXYLT1, BDH1, SEL1L3, SPAG16, DRC2, NUP214, DNAJC11, BCL2A1, LIAS, RABGAP1L, SUSD3, TCAF2, RAB32,
GCC2, PECR, LCOR, PCNX1, TPST2, TRIM39, TUBA1B, ESCO1, CLEC2D, CD81, KRI1, PHACTR4, ESR2, DCUN1D4, RABL2A, CD40, AK9, ANXA1, CD27, RAB11FIP1, TXLNG, LAMP2, ACSF3, POC5, S100A10,
RPGR, SIRPB1, ASTE1, DDX24, PBXIP1, SUPV3L1, FBXO33, AGFG2, POLR1A, RPUSD2, PPAN-P2RY11, EIF5A2, XYLT2, KIFAP3, DTWD2, ARMH1, TSEN54, MORC2, CARD11, ACTN1, CNTRL, BCL7A, HLA-DRB4, MUTYH, AK3,
BNIP3, MSL2, H4C15, VGLL4, PWP2, NHERF1, ATG16L1, PDZD8, PABIR3, MAD2L1, TMEM263, PRPS2, SAMD9L, EFCAB7, SKA2, RECK, RASSF3, ZNF880, GMNN, CRIP2, PPM1K, USP21, TSGA10, SLC16A10, AVL9,
GEMIN5, TMEM63A, TSPAN14, CENPS, GSN, ASF1A, PPP1R2P1, CD160, NKTR, ZNF383, ITGB1, NDRG2, MPHOSPH9, CCR7, TBCB, MAN1C1, ATRX, HLA-DRB1, IFITM3, SBK1, NFE2, TYW3, DSTYK, FAM217B, CRELD1,
CEP135, IL2RA, CDC23, SMIM8, UNG, EDRF1, PER2, PALM2AKAP2, KLHL28, DENND2D, IFIT2, MARK4, IGF1R, DYNLT2, NOL4L, DGCR8, MT-CO1, CYP51A1, IL6ST, IL4R, LRIF1, NR4A2, CD300C, PMAIP1, KCNMB3,
AK5, PSMG4, ATG9B, PBX4, CD46, GPR174, PPP6R3, LINS1, CCL4L1, ENO2, EVL, TTPAL, BCL2L11, BOLA3, RPRD2, CCDC25, HLA-DRB5, ATP8A1, PIAS2, H2AC8, DGKE, DDX60, CDAN1, MACF1, ATXN1,
OBI1, DCAF5, SULT1A4, S100PBP, ZBTB1, AQR, CD8A, CROCC, RHNO1, RAD9A, GMCL1, SH3PXD2A, KLRC4-KLRK1, NABP1, SPSB2, DOCK10, GALNT11, JUNB, APMAP, LPP, TIMM44, LGALS1, ZC3HAV1, MGA, TNFRSF14,
NPRL3, RRP1B, CD4, MAGED1, TP53INP1, KRIT1, USP42, PTPN22, RASGRP1, AP4S1, FAM117B, ISG15, CASP8AP2, STAT3, DCAKD, CRYGS, PLXNC1, IQGAP2, DGKA, FANCM, ATP2B4, PCSK7, SEC22C, IL24, TECPR2,
NR3C2, PRXL2C, TLN1, RBM43, CDK17, POGLUT1, UTP25, ARHGEF40, CHD7, WDR54, ATG14, PARD6A, RAD52, TRIM50, DMXL2, PRSS23, RNASEH2B, ACVR2A, KIF21A, ZC3H12A, GADD45A, NFIA, TANGO6, LMTK2, ZMYND11,
SMARCA2, CSAD, ANKRD12, ASAH1, PRAF2, RSRP1, RASGEF1B, DOK2, TUBGCP6, CGRRF1, EDEM1, RFC5, SRPRB, PLCG1, TTF2, VWA8, SELENOI, VPS13A, MBP, VPS37B, MT2A, TCEA3, G3BP1, CXCR4, AAK1,
MVK, ZC3H18, ACADSB, REV1, CDC37L1, PAFAH2, GYPC, RAB2B, BTBD9, CEBPB, PRR5L, THAP7, NOL11, ARRDC3, CTU2, WDR76, LETM2, FBXO22, ZCCHC7, EIF2AK2, CITED2, SLC26A11, SLC44A2, RAD18, BIN1,
METTL15, DNAJA3, GATAD2B, DAPP1, NPAT, EME2, PJA1, DENND4C, TBX21, MYO1F, LUC7L3, MX2, CPAP, CERS4, ZNF426, SGK1, NAP1L4, PLCL1, IL2RB, OASL, F2RL2, CD84, SLFN12, ARID4A, PAM,
MED19, KBTBD3, PPP1R2B, ISYNA1, H4C11, TAF7, LENG1, SPRING1, ZNF99, TUT4, PPP1R3E, IDNK, CSNK2B, CENPL, ERP27, ADAM17, MTRF1, PRKCH, TIMM8A, APOOL, BTD, WDR55, GBP2, MBTPS2, CBX6,
SETD1B, PHF7, SULT1A2, AP3M2, MTMR9, FBXW8, MDFIC, FAM8A1, PCYT2, HSPB1, PIGU, MARCHF2, TMEM41A, NCAPD3, SELPLG, SLC41A1, MTHFS, ZFAND4, OXCT1, KIF2A, MARCHF1, TUBA4A, CHMP2A, PGGT1B, CRIPT,
ULK3, TIGIT, SPAG1, CAMK2D, SLC8B1, RNF43, MRFAP1, ELK4, GADD45B, FOCAD, EIF4E, CXXC5, ATF7IP, LAX1, ZNF821, MLLT6, ADNP, DCAF4, BATF, FAM222B, CEP57L1, BCLAF3, KCTD7, TXNL4B, UBA6,
SMC6, DAAM1, APOBEC3D, TRAF2, ZNF569, SMG6, TRPM7, USP53, CCNDBP1, CD79A, ATF5, BCL11B, GPATCH8, CACUL1, POU2F2, PDE5A, QTMAN, FBXO21, NUCLEOLIN, RBM19, MIDEAS, MLLT3, HERC6, APOL1, IFI44L,
GPR155, ARMC5, PLEKHM3, PKNOX1, PARD6B, IL21R, RASAL3, CCNH, HEATR1, CYLD, GOLGB1, NSRP1, CCDC66, RBM38, CD300E, PTGR2, USP28, NDUFB10, RNF144A, MTSS1, ORMDL3, CD244, DSN1, AASDH, NOG,
CNPY4, LRRC8A, LYRM7, HSP90B1, CEP78, USP24, HAUS6, PPP1R16B, CD47, TTC16, ST3GAL1, PTPN7, LRP2BP, SLF1, TCOF1, NUP107, ZRANB3, INSR, MPZL3, ACOT1, MYBBP1A, DCAF4L1, OGA, GPHRA, LRIG2,
BBC3, DIS3L2, ARHGAP18, GABPB2, ACTB, TYW5, KLF10, DHRS3, HYCC2, HLCS, H4C6, PHC3, TMTC3, YBX3, ARRDC5, TEFM, BMI1, FRYL, ST3GAL2, SERPINB9, TMSB10, NUP88, CBLB, GGPS1, ARID3A,
PRMT7, FANCF, H4C5, FAM117A, NIBAN3, CTNNB1, GIMAP1, UBFD1, PNPT1, SEC22A, SPTBN1, CCL3, FAM13A, RAPGEF6, PLEKHB1, CCDC200, SEPTIN11, MOSMO, TRMT13, AKAP7, ATAD2, RRP8, GNB1L, TNFRSF13C, TUBGCP4,
RAP2B, AUH, KLF12, ARHGAP10, KATNAL1, SULT1A1, CDK6, IPO9, LRCH3, RGCC, POU2F1, PRKCA, MSMO1, RALGPS2, PPP1R2, SESN3, RNF19A, PIK3C2B, DZIP3, KPNA6, ZNF107, IFT74, USF3, RNF125, HLTF,
TRIM56, PLXNA3, DYRK2, TSPYL4, ZNF606, SEPTIN6, GGT7, ZNF117, SLC38A1, ZNF180, RNF168, SERF1A, PEX14, NCBP1, CD69, ITGB3BP, EPM2AIP1, FHIP2B, SENP2, GLUL, HELLS, PIK3R1, SLC25A45, ZNF248, CLDND1,
PPME1, GBP5, PUS10, HIVEP2, UNK, KLC4, LAMP1, CDKAL1, PLEKHA1, SLC16A7, APLP2, THEM4, NEMP2, FYB1, ITK, IGSF6, TMEM161B, OTULIN, DDIT4, OSBPL5, GALM, LY6E, SCAI, INTS6, OTUD3,
TTC39B, FUT7, METTL17, BBS4, TOX, CDKN2D, ZEB2, NTMT1, PSMA1, TBL1XR1, TNFRSF1A, HSH2D, NSD1, IFT38, CCDC146, ENTPD1, ANXA2, NKIRAS1, TYSND1, HNRNPLL, MTERF3, HNRNPU, GPATCH1, ASB1, RDH14,
FOXO1, KIF21B, CD79B, FRA10AC1, PCBP4, GSAP, OTUD7B, HEXD, EXOC8, NLRC5, CCDC34, PRF1, PDK1, TSPAN3, ZCCHC2, PLEKHG2, SIRAL2, RTKN2, ABL2, SLC5A6, COG6, FKBP5, PPOX, ZNF90, PSME4,
CLN5, SGTB, MIB2, POLN, IGFBP7, ACACB, BICD1, TENT4B, STAMBPL1, EPHX2, HEXIM1, ZNF729, PATJ, SLFN5, NAF1, AKAP9, SRRT, TMEM116, CHORDC1, ARID4B, NFX1, ZFP90, NOP58, DPY19L4, KAT7,
ZNF557, NAA15, CD55, TRAF3IP2, FHIP2A, RCAN3, NOL9, NRIP2, ARHGEF12, YES1, SLC9B2, ENTREP2, RAP1GAP2, ZNF286B, IL6R, FOSB, ZNF595, CDC42EP3, PSTK, GPR171, CAPRIN2, PLIN5, SEMA4C, INO80D, CYP4V2,
ZNF692, CD9, HDDC3, SARAF, MRFAP1L1, MCPH1, PM20D2, EEIG1, NT5DC3, FNTB, GDAP1, MTX3, KLHL24, KNOP1, SFXN1, LNX2, NIBAN1, MIMS1, LGALS3, HPGD, H4C16, RALGDS, KLF9, PTGER4, SERAC1,
CD99, TMEM209, KANSL2, CYCS, IFT88, TMEM140, STRBP, SLC31A2, RASSF1, TMEM168, ZNF182, BST1, CYB5D1, RNF216, TRA2A, ICOS, APOBEC3B, GPR18, BROX, VIM, EPOR, LIN54, DCAF4L2, TASP1, NFAT5,
KIZ, ZBTB46, PLEKHA6, ATN1, ZCCHC14, CENPM, SULT1A3, PHIP, LDLRAP1, FLNB, FOXP1, APP, RCN2, FOXRED1, CAPG, HSP90B2P, CYB5B, GPATCH4, TNFRSF10C, FBXO44, ANKS3, NRGN, IMMP2L, DBF4, POMT1,
LCLAT1, ACO1, RAP2C, BAG4, SPRTN, GKAP1, TCP11L2, CHMP7, PTCD3, METAP1D, DCXR, SHC1, MFGE8, HAGHL, HMG20A, ZNF276, NAT10, CSF3R, UMPS, SLC2A1, ZMAT1, CORO7, ARHGAP5, FUT8, ZFP36L2,
THOC3, HELQ, LIX1L, TNRC6B, USP47, VAMP1, TENT5A, CHST2, SLC38A2, SRP19, MIGA2, GALK2, CLSTN3, SMAGP, DIABLO, MTERF4, WDR27, CD38, RBL1, PCNA, RP9, FADS3, TRAF3IP3, ZNF562, FBXO45,
SLC2A14, TMEM220, CTRL, LYST, IGSF8, ITGA6, RHOG, USP11, STAT2, BRI3, DBT, AGL, POLR3A, ENG, PWWP3A, PTTG3P, PHLDA1, CHD3, ZNF790, APOBEC3F, ACAD11, IFNG, KLHL36, CRIM1, CEP95,
WWP1, INVS, ABRAXAS1, SUPT3H, STMN1, CHCHD6, TERF1, CEP126, ZNF286A, USP37, RBM48, TEX10, SNIP1, EPM2A, PIM1, TBC1D19, H4C3, SYNE1, PSIP1, CREBZF, GDF11, COMMD3-BMI1, ADGRG1, CEP120, SYT5,
GSPT2, UHRF1, PTPRN2, BACH2, TRIM23, PCM1, MCM3, SAT1, CD151, NFATC2, ATXN7, NAALADL1, RICTOR, PUS7L, NUDT19, FAM169A, SLC4A7, ATXN7L3B, EEF2K, FBXO3, HLA-DQB1, LRRC57, DGKH, LY9, TRMT44,
MT1X, GABARAPL1, BBS2, H4C14, H4C9, B2M, RHOBTB3, ZNF791, LRBA, H4C13, DPH5, POLE, PCSK5, TTN, PLPP5, PNN, RALGAPA1, CEBPZOS, NCOA3, CHURC1-FNTB, SLC25A30, PMS2, CEP152, RAB37, TARS3,
SPATS2, SENP5, ANKRD44, EXOG, CXCR3, APBA2, TRAPPC6B, CSTPP1, ZNF483, ARID1B, CDC34, AEN, BRCA1, DNAJC27, TMC6, CASD1, TYMP, MAPDA, ZNF708, STAT1, FCRL5, C9, TAF3, JADE1, RWDD1,
IER2, RNPC3, S1PR1, SECISBP2, GSTO1, KIF20B, IL17RA, USP46, ACTG1, FBXL16, MLH3, CD302, CENPT, PDS5B, EZH2, LPAR6, ZNF718, CERS5, CARNMT1, ABCD4, SEC22B, TLR1, SPG7, DDX3X, TOB1,
GPHRB, MSRB2, FXN, MTRFR, KLHDC7B, NOP56, PRMT2, TRUB1, GPR180, PRXL2A, MPPE1, GPRIN3, ZBTB20, TP53BP1, ANKRD26, MSI2, ZNF732, STX7, RRBP1, TDRD3, LANCL1, PTGDS, DGKD, METTL16, PTCH2,
ZBTB40, APOBEC3G, AK1, TMEM14A, RTTN, RGS9, PDCL, SPATA33, SLC37A3, PTTG1, SMYD4, PARVB, PEX1, APBA3, SNRK, KLRD1, NCOA4, SPTAN1, ABCA5, DTNB, FEN1, CORO2A, PCGF6, TUBD1, PACS1,
HINFP, MAP1LC3A, CLEC7A, ADD3, AKT3, NME1, NCAM1, ZFP14, GIMAP6, GPATCH2L, NAA16, LITAF, NMT2, SLC35D1, STRN3, CD300A, ALMS1, MEX3C, MRE11, MAP9, TMEM107, ITPKB, CLSTN1, ARID2, APOL2,
CEP89, AXIN2, HNRNPH1, GABARAPL3, DIS3, VRK3, RETREG3, TCAF2C, BCL11A, N4BP2L2, MAPKAPK5, ST6GAL1, MAPK13, MAP4K1, CFAP97, GATA3, TTF1, SLC25A4, FCGR3A, MTR, ZBTB35, ZCRB1, LRRC23, ITM2C, SACS,
STK39, GZMB, PCNX4, DNAJB1, H2BC5, BICDL1, DDX52, CSTF1, SH3YL1, STIM2, ARHGAP15, ANTKMT, XKR6, AGAP2, CRTC3, SLC25A32, AGPAT4, ATM, SREK1IP1, RUNX2, MTERF1, FLYWCH1, MAGED2, PLEKHA5, ABHD18,
SRSF1, ZNHIT2, RUFY2, SLC39A13, SOD1, ARID5B, ABHD5, HOXB3, RUBCN, DYRK1A, ALG9, MRTFB, HEG1, CX3CR1, ANKRD28, RNF115, CAND1, OGFRL1, HELB, CYP2R1, ADGRE5, CTSL, CWC22, CACNB2, BRF1,
VMP1, JMJD7, OGT, ABHD17B, ALDH1A1, ETAA1, CCL3L3, MFSD8, ZNF493, NIPAL3, ZNF518B, EEF1AKMT1, EED, PUM3, CCDC14, CCL3L1, PBDC1, PATL2, CWF19L2, ZNF600, CMC1, UPF3B, RMND1, SPON2, MIDN,
SLC30A6, GMCL2, MAGEH1, POLR3D, NOPCHAP1, TTC38, RBL2, AIG1, ZBTB10, CD8B, ZNF7, SULT1B1, RPAP1, BTG2, ZNF235, ANKH, TSPYL6, TMEM204, RINL, CENPS-CORT, PIGN, FICD, ZNF18, TRANK1, CFDP1,
ACOT7, SMC4, DMAC2L, ZNF208, F11R, NSD2, TXNDC5, FAM227B, EYA3, ISG20, PARP16, GFOD2, KMT5C, H4C8, CFL2, KCNA3, ADGRE2, GOLGA4, METTL2B, SFMBT2, KLRK1, EPHB6, SQLE, SELL, HARBI1,
UQCC6, HMGB2, TXN, ATXN7L1, DDB2, HIF1A, PPAN, HAUS8, TRIB1, TIAM1, ALG14, AREG, F2R, PTCD2, CBFA2T2, CCL4L2, ZFYVE28, STX2, CYSLTR1, RADX, NARS2, ALDH6A1, SSBP2, ITM2A, RFWD3,
SYNJ2, ACYP1, GBP3, FAM149B1, RFLNB, ANKRA2, SYK, SLC39A10, PIK3IP1, CEP290, MIS18BP1, FCGR3B, UGCG, LMNA, TRAK2, MMAA, CEP295, IFI27L1, IFNGR1, FOS, ANKZF1, NEDD1, TSC22D3, MAML2, PKM,
PYROXD2, SLC16A4, ZNF407, CBX5, CDC25B, HS3ST3B1, SERTAD1, NAPB, NPRL2, LMAN1, ACBD4, CNOT3, PCMTD2, ANKRD54, IL12RB1, MVD, NUBPL, TNRC6A, GUCD1, ASCC1, FZD3, SLC30A7, SENP3, RIC8B, P2RY10,
ZC3H10, ABCC10, FCRL6, TSC1, CBX7, RSBN1, GPM6B, TMEM106B, ZBTB37, WWOX, ZBP1, SLC24A1, ORC5, AOPEP, RABL2B, HBS1L, NADK2, CDIN1, EPG5, KIF16B, BEX4, CFD, GFOD1, GPHN, TCAF1,
SOX4, SIDT1, MDN1, HIPK2, CCL4, H4C4, RIF1, TESPA1, CLK1, SIRPA, MPHOSPH10, TSHZ1, BRD8, SPRYD7, SORL1, THADA, CFAP20, RAP1GDS1, PHF1, BASP1, CEP162, PDE3B, SMPD1, WEE1, CEP43,
ATAD5, MXI1, FERMT3, CYP20A1, ZKSCAN8, APOBEC3H, RNF113A, LEF1, RRM1, FBXO5, SFMBT1, CPNE2, SETD4, ARHGAP26, CD5, MED23, ANXA2P2, ZNF397, PRDM15, AHR, TMEM154, FXYD7, ADAM28, ARMH4, HOOK2,
TNFRSF10D, PITPNM2, RUVBL1, BSDC1, NEXN, NDUFAF4, SP4, GTPBP3, CCDC127, TSHZ2, ZNF728, FBXL8, TLE3, MCM3AP, CCDC137, CD3G, MBD5, KLHL9, WARS1, RBSN, RIC3, METTL15P1, FAM177A1, TBC1D4, PARP2,
CD93, CCDC88A, OFD1, ZNF740, C2CD3, TLK1, NEIL1, PROSER3, TMTC4, PGRMC2, ITGAL, CD33, REST, UBR1, CCNL1, ZSCAN18, NUP160, PGAM5, SEC31B, TRIM35, PREPL, ZNF354B, XRRA1, DGKQ, BRCA2,
SF1, FBLN5, PHAX, FBXO32, HACD3, H2AC4, MIS12, PRMT9, GZMH, GNG7, GDI1, SLC20A1, CYB561D1, LPIN1, RIMKLB, RGS18, IL3RA, ERMARD, FHIT, ZSWIM9, FBXO46, SLA, ZNF169, CLDN15, SRSF7,
SIGLEC6, CCDC77, TRAF1, RAB22A, NELL2, LNPK, SLC39A8, IFT122, ARHGAP9, ZFAND5, EDC3, IRS2, ARHGEF9, SAMHD1, LPCAT1

Study: PMC7966680
